DYRK2-IN-2 (hydrochloride)
Homo sapiens, Probes & Drugs

Targets (9):
- CLK1 (CDC like kinase 1): cellular pActivity 5.9
- CLK2 (CDC like kinase 2): cellular pActivity 5.37
- CLK3 (CDC like kinase 3): cellular pActivity 5.19
- CLK4 (CDC like kinase 4): cellular pActivity 6.27
- DYRK1A (dual specificity tyrosine phosphorylation regulated kinase 1A): cellular pActivity 5.74
- DYRK1B (dual specificity tyrosine phosphorylation regulated kinase 1B): cellular pActivity 5.88
- DYRK2 (dual specificity tyrosine phosphorylation regulated kinase 2): cellular pActivity 7.39
- DYRK3 (dual specificity tyrosine phosphorylation regulated kinase 3): cellular pActivity 6.95
- DYRK4 (dual specificity tyrosine phosphorylation regulated kinase 4): cellular pActivity 5.71
